GO term: cytoplasmic side of late endosome membrane
Species: Macaca mulatta
Database: Gene Ontology annotations
Description: The leaflet of the late endosome membrane that faces the cytoplasm, including any protein embedded in, attached to, or peripherally associated with it.
Identifier: GO:0098560
Synonyms: external leaflet of late endosome membrane; external side of late endosome membrane
Parent terms: is a cytoplasmic side of endosome membrane; part of late endosome membrane
Aspect: cellular component
Evidence codes: IBA biological aspect of ancestor; IEA electronic annotation

Genes annotated directly (5):
- LITAF (lipopolysaccharide induced TNF factor): is active in, IBA
- CDIP1 (cell death inducing p53 target 1): is active in, IBA | located in, IEA
- LOC106995642: is active in, IBA
- LITAFD (LITAF domain containing): is active in, IBA
- STARD3 (StAR related lipid transfer domain containing 3): is active in, IEA
